Organism: Saccharomyces cerevisiae
Source: YeastEnrichr library GO Biological Process 2018
Set type: genes annotated to a Gene Ontology biological process

Genes (22):
SIP2, PEP3, PEF1, RAV2, VAM6, SEC12, RAV1, SKP1, PEP5, SLD2, GAL83, MVB12, SEC23, SLT2, VPS41, SIP1, CDC7, SAR1, SED4, VPS16, NEL1, VPS33

Set: regulation of protein complex assembly (GO:0043254)
